Organism: Homo sapiens
Source: ChIP-Atlas target genes
Method: ChIP-seq peaks within 1 kb of the transcription start site, averaged over public experiments; at most 1,000 genes are listed

Genes ranked by mean peak score (1000):
NPAS4, XKR7, IQSEC3, MTRNR2L2, CELSR3, HTR5A, MTRNR2L8, RAB37, L1CAM, GLRA1, CPLX2, SNAP25, EPHA10, CHGB, RANBP3, BARHL1, MAPK8IP2, LHFPL5, NTSR2, VGF, SST, CDIP1, NPPB, KDM3A, HES3,
SRRM3, SEZ6, HPCA, KLF11, SPOP, CCDC92B, LEMD3, SLC39A3, GDAP1L1, H4C12, GCFC2, MMP24, SCRT2, CHRNB2, SLC12A5, OGDHL, KATNA1, PTPRN, SLC7A6OS, RNF130, PRMT7, DNAJC6, GRM1, SAYSD1, HEMK2,
CYB5R4, ANK1, ANKRD36, ABCC6, UNC80, SCRT1, ANKRD36C, IKZF3, PTPRS, EVI5, CEP295, PMVK, STMN3, TMEM181, PCNA, HDAC2, RBM28, KCNK12, ALKBH2, EAPP, TINF2, SCGN, AATF, CHRM4, OXA1L,
GINS1, E2F6, PMS2, AIMP2, SRP19, HBQ1, LRRC59, MED23, EIF4A3, UTP11, RPL31, HECTD1, MARCHF4, STK25, POLR2J3, PDE1C, ATIC, POLR3E, SLC25A10, SRP68, USP14, ZFYVE27, HEATR5A, SCAMP5, RFC1,
RABGGTA, GRIA2, NRL, TIGD1, EIF4E2, DHDDS, RBM45, LUC7L, SNRPB2, ZNF628, PET117, KAT14, IPO4, GINS3, DHRS4L2, NOL11, DTD2, CASC3, KANSL3, ABCA3, DCAF11, CNPY3, WDR35, GEMIN2, ZGPAT,
ARFRP1, MED31, C17orf100, ABCB6, RPL10A, MFF, LMCD1, UBE2Q1, TTPAL, RMND5A, CDC16, RABL2B, ZNF292, RIOK2, CMTR2, ZKSCAN8, DCPS, GTF3A, GJA10, NEURL2, LOC112694756, CTSA, THNSL1, RRN3, RPL27,
NOL7, SLC25A21, PDE4C, DDX18, TRIM44, PIK3R3, STX16, CKLF-CMTM1, CKLF, TM9SF1, FANCD2, RSPH3, COPS7B, TRPC4AP, THOC3, CCNL1, SCFD1, SEZ6L2, ASPHD1, SMIM26, KDM1A, TOMM5, STK4, DNA2, PTDSS1,
MTERF3, LRRC37A3, VPS29, USPL1, RPS15, RAD9B, MTF2, HMGB1, ASNSD1, ASDURF, SRSF6, VWC2L, CENPA, NOC3L, EFCAB13, DPY19L4, CCDC107, ACAD9, ODC1, CRH, PEX3, ADAT2, FUS, SOS1, SNRPG,
ANKAR, SVOP, RAB5IF, IRF9, H4C11, FANCL, PSMD3, NBPF1, EIF2D, MTRFR, LDAH, DDX1, ZC3H6, THUMPD2, PUM2, TOB2, LOC389831, IDH3B, ARFGAP3, DNMT3A, ZNF337, PSMD12, USP37, CNOT9, WBP2,
VARS2, TOB1, TEX14, RAD51C, GOPC, DNAJC11, XPO5, TMEM230, POLH, NANP, LRP2BP, FAN1, DNAJC10, ANKRD37, ZSCAN12, WDR36, CDK5RAP1, ANKRD36B, PNPT1, HDAC4, TEFM, RPS15A, AP1G2, CCNC, PLEKHM3,
MTIF2, GNPDA2, BRMS1L, AAR2, RAP2B, H4C15, H4C14, KRI1, ACSL3, WTAP, TMEM18, SOD2, POLE4, PAQR4, GDI2, FAM53C, CDC25C, RPL37A, UCKL1, MRPS23, TSLIG3A, CERS6, VTA1, NMBR, PALB2,
DCTN5, KDM8, DDX19B, CBFA2T2, RPL22, NHEJ1, NUBP1, VRK2, RAD50, MSL2, FAM177A1, SLC33A1, SF3B5, NDUFS7, LAMTOR5, GTF3C4, DDX31, SNRPB, AP3B2, EEF1AKMT2, ZNF23, TRMO, SRP54, GMCL1, EXD2,
WDR74, TRIM27, SNX17, RBM18, MSH5, MRRF, EIF2B4, DHRS4, WASHC4, PRKDC, NOB1, NHLRC1, MCM4, LTV1, EEF1AKMT1, TUBA1B, TCAIM, RGPD8, RGPD6, RGPD5, RAE1, PCYOX1, RPL23, GOSR2, FOXN2,
ZNF529, TMEM101, AIP, WDFY1, DYNLT2, SAR1B, RBL1, HMGA1, G6PC3, ERMARD, ELOVL3, AGPS, ZNFX1, ZNF26, TTLL4, SPAG4, NME1-NME2, NME1, DUS2, DDX28, PSMF1, PRRC2B, CDCA7, SLX1B, SLX1A,
MRPL3, CSTF1, BOLA2B, BOLA2-SMG1P6, BOLA2, AURKA, MTHFS, CCAR2, RPP21, WDR45B, RPL5, AP5S1, ANKEF1, ENOSF1, DCP1A, CCDC83, ATR, SCAND1, TRIM37, PIGF, NSUN5, KIF2A, CRIPT, C19orf53, SERINC3,
SCAPER, RBM12, POLR1B, CPNE1, RRM2B, G2E3, FBXO33, CRNKL1, CFAP61, PEX39, PEDS1-UBE2V1, PEDS1, CPSF1, ANAPC11, ALYREF, TBC1D13, STAT3, PIGU, EIF3CL, EIF3C, PNN, PMS1, ORMDL1, CISD1, WDR33,
ATP5F1E, TSEN15, NGDN, SUPT7L, SLC4A1AP, NDUFAF5, ESF1, EMC9, CPPED1, ZCCHC7, HPS5, GTF2H1, CPQ, AARS1, TUBD1, THOC1, RPS7, RPS6KB1, NSFL1C, LATS1, FOXJ3, FITM2, RTL10, NUP62, IL4I1,
GNB1L, DUSP28, ATF5, ANO10, ANKMY1, ABHD5, SLC25A36, RBBP6, PHF20, PCNX4, ATRN, ITFG2, HES6, GOT2, THUMPD3, TASOR, COPS7A, ACYP2, TRAPPC6B, NCOA3, ESYT3, WFDC3, RAP1GAP, PYURF, PTPN1,
PIGY, MRPL38, MMADHC, HERC3, DNTTIP1, CCDC43, TMA16, SUMF1, NET1, FARSB, TTC28, MEMO1, BAIAP2, THUMPD1, RPTOR, GATAD2A, ZC3H15, SECISBP2, PSMA6, TRIP4, SEC62, PHF1, LOC100287896, LIPT2, COG7,
ZNF212, RABGEF1, EIF2S2, ZNG1B, NUP54, HSPE1-MOB4, HSPE1, HSPD1, APMAP, KIAA1191, FMNL3, EIF2B3, RMDN1, PPP1R3C, MRPL44, ITPRID2, ABCD3, SCAF11, PHOSPHO2, KCNH6, CFAP210, SLC24A1, INTS14, GTF3C3, GARS1,
DRG2, ZNF248, EIF3B, ZNF2, MRPL53, CFL2, ATP5MC2, AQR, SUMO1, RIOK1, PSMD7, OPRM1, MTERF1, MIEN1, CAGE1, H2BC17, H2AC17, CUL5, CNPPD1, SULT6B1, SF3A3, COPS8, CEBPZOS, AMZ2, MPHOSPH10,
MCEE, DNAH14, NPRL2, MRPL12, DCAF10, CYB561D2, ASNS, AHI1, SLC35F5, HUS1, GTF2H3, EIF2B1, SLC44A1, SEC23A, MAP1LC3B, ITGB3BP, FBXO31, EFCAB7, DDRGK1, ATOH7, ZCCHC3, TUBGCP3, TPH2, SLC9A8, SCG2,
RTF2, NUP153, HNRNPA1L2, FLOT1, AGFG1, ACSL6, UBOX5, HNRNPC, FASTKD5, EDEM2, ZSWIM7, TTC19, SNRPD1, RINT1, RAMAC, POLDIP3, EPM2A, COA7, PRORP, PPP2R3C, OLA1, NAA20, DDX56, XRN2, TMEM177,
PEBP1, PDCL3, FBXO4, ARB2A, DEF6, ATG16L1, MVD, MAP2K7, GTF2H2C, GTF2H2, FAM227B, ERCC3, DTWD1, AKAIN1, TCFL5, MAPK1IP1L, DIMT1, CTR9, ANAPC10, ABCE1, FGFBP3, CCDC150, TFAM, SLC30A5, SEC14L1,
P4HA1, EEA1, CPNE4, CBX1, SNX5, POR, PLS1, NBEAL1, NABP1, MGME1, ID2, DHX40, AK2, RPP38, MIA2, WDR27, TRIB1, TCERG1, STX18, STARD4, SLC45A4, MOGS, HERPUD2, C6orf120, TRIM26,
TAB1, SLC35B3, SEC24A, PYCR1, PPA2, GTF2H2C_2, IFT38, CEBPZ, NDUFA10, MRPS33, MOB4, ARL6IP1, MAN1B1, INO80B, CRB1, SPRYD4, SLC37A4, PTPN4, PTP4A2, PPP1R2, PGRMC2, GOSR1, DPY30, PSMD9, OPA1,
HPD, RPL38, RALGAPA1, DIABLO, COX18, CDS2, ASB6, TCF25, RIMBP3C, RIMBP3B, POLG, PBLD, NT5DC1, HNRNPH3, CEP120, R3HCC1, NRSN1, IQGAP2, FAM149B1, ECD, ZCCHC4, USP42, USP40, RAB18, LYRM2,
JPT1, ABT1, ABCF1, VPS72, PIKFYVE, FBXW2, FAM220A, UCHL5, RO60, NAGK, FZD5, DYNC2LI1, DNPH1, CNTRL, CNEP1R1, CACTIN, C5, ZNF133, VMA12, SURF6, SF3A2, PRMT5, POLDIP2, PLEKHJ1, NHSL1,
DBI, C2orf76, ZWINT, WDR4, TMEM14B, SLC25A13, SEH1L, PDE12, NPDC1, NCOA5, MANBAL, FBXL17, CUTA, SGTA, RCBTB2, KCTD2, IFNGR1, HPS6, ATP5PD, WNT2B, UGGT1, RPH3A, PPP4R3B, PARD6A, CCDC174,
AGMAT, ACD, ZNF3, RETSAT, NUP107, CRKL, ZBTB9, VPS16, SCAP, PCED1A, MZT1, KRR1, BORA, WASHC2C, TBCD, INTS12, GSTCD, GGCX, DYNLL1, SCAF8, ROMO1, PUM1, NFS1, NCAPG, FRA10AC1,
COA3, CNTD1, TIMM22, RPL24, GID8, DIDO1, COIL, ADPGK, UQCRC1, NFU1, ALKBH3, TOMM34, TMC7, TACO1, POM121, LDHA, HBS1L, EPB41L4B, CLK1, CDC73, ANGEL2, TMX3, SUPT3H, RUNDC3A, RBSN,
NOC4L, GORASP2, FAM133B, DDX51, CCDC102B, ACTR5, SPG11, OXSM, NGLY1, CCNT2, ARPP19, WASHC1, SRSF1, SLC8B1, PTGES3, NCBP3, MRPL58, XTBD1, CBFB, C7orf25, ZNF184, TSSC4, TRMT6, TMEM186, PMM2,
OSTM1, MIS18BP1, MCM8, KIF22, HM13, CAMLG, UBE2Z, TMEM217, TBC1D22B, SIK2, PRPF6, NUP42, KCTD18, DOHH, TATDN3, TAF13, SDR39U1, RPS3A, NSL1, LUC7L2, HERPUD1, FMC1-LUC7L2, FMC1, RMC1, POLR2C,
NARF, IFT52, FRS2, DBP, CSKMT, C11orf98, ZNF862, SMIM14, RPS29, PYROXD1, POLR3G, NFATC3, MSTO1, METTL3, MBLAC2, KAT5, HS3ST2, HEXA, CNBP, CHMP3, AASDH, YAE1, SLC35D1, RRP1B, RPP40,
MRPS18B, LOC110384692, HSF2BP, H4C4, GPN1, GDAP1, CDKAL1, CCDC121, C4B_2, C4B, C4A, C2CD5, ATAD2B, ACY1, TOMM22, STIM1, SPHK1, RWDD1, RNF43, RNF212B, PPP1CB, PPM1H, MMAA, GZF1, DUS1L,
ARL8B, ZNF76, SETD6, PPIL1, POLR3D, MRTFB, EEF2K, YTHDF1, TRMT61B, TRAF6, RNF181, RAG1, POLR1H, MRPL40, KCNB1, HIRIP3, HIRA, UTP3, TRMT2A, RPS13, RFESD, RANBP1, PGBD2, NID1, MTMR2,
MDC1, GCLC, CRLS1, ALCAM, ZNF589, XRCC5, UTP25, TMSB10, THG1L, PSMB5, PKIG, MAPK6, LRP6, HMGN3, HDDC2, ETFA, CCDC88A, ZSCAN26, TTC5, SP2, SNX30, S100A8, RPL13, RMND1, PTCD1,
PPP1R3D, FAM217B, DCP1B, CPSF4, CDK4, DCPH1, TM7SF3, THAP5, TAOK2, RNASEH1, PC, NOP14, NDUFAF1, GRK4, DUSP11, DNAJB9, RIMOC1, ALG10B, ZNF343, AFG2B, SF3B1, RNF103, PCMTD2, PABPN1, MRFAP1,
MEST, MAPK14, GATM, POFUT3, EZH1, ZBTB45, TMEM106B, SLC30A6, PPARD, NFAT5, HACL1, C1orf115, BTD, WDR5B, PPP6R1, DGCR8, ATXN2L, SGF29, PPAT, PAICS, NPRL3, MRPS18C, MBIP, HELQ, FLNB,
CYP20A1, C16orf46, ATP5MJ, TSEN2, TBC1D31, SIRT4, SHISA5, RIF1, PTPRA, NXF1, NEU4, LSM5, HINFP, GOLGA1, EMC2, ACBD6, VKORC1, UCP2, TMED2, SRPK1, SPAG16, PRDX1, NUTM1, NOP10, NLE1

Factor: PLSCR1 (phospholipid scramblase 1)
